Organism: Arabidopsis thaliana
Source: Gene Ontology annotations
Aspect: biological process
Further genes annotated only to more specific terms: 434
Evidence codes: IMP mutant phenotype

Genes annotated directly (1):
- HD1 (histone deacetylase 1): acts upstream of or within, IMP PMID:11134508

GO term: regulation of multicellular organismal development
Any process that modulates the frequency, rate or extent of multicellular organismal development.
Identifier: GO:2000026
Parent terms: is a regulation of developmental process; is a regulation of multicellular organismal process
Regulates: regulates multicellular organism development
Child terms with annotated genes: regulation of epithelial cell differentiation (2); regulation of embryo sac central cell differentiation (1); regulation of embryonic development (19); regulation of post-embryonic development (418)
